# BATF3 (basic leucine zipper ATF-like transcription factor 3)

Organism: Homo sapiens
Source: ChEA3 tissue library, lymphatic
Content: genes co-expressed with the factor in samples of this tissue

Co-expressed genes (300):
CHCHD2, BLVRA, MORN2, MDH1, MOB3C, BYSL, ARPC1B, DOK1, TAGLN2, MAT2A, UBE2D1, TOR3A, CCT7, FAM32A, ARPC5, CDK4, DCPH1, COPZ1, PSMD13, NELFE, CCL17, MKNK1, IFI35, C11orf98, COPS8,
GNG10, SNRPB, MGAT1, NAA20, PISD, SLC1A5, PSME2, TMEM230, PGAM1, PSMC5, PLSCR1, NOP16, BIN3, CFAP119, IKZF4, CYP27B1, ITGAX, EIF5A, CLIC1, POLR2E, ETV7, PARL, TIGAR, FLOT1, PSMA1,
TRMT61A, NHP2, HOXC11, GLRX2, DCAF13P1, SMCP, IDH3B, ALOX15, RP11-83M16.3, CCT4, UQCRFS1P1, MTX2, IL13RA2, LOXL1, EIF4EP2, IFI27L2, CHMP5, IL3RA, E2F6, PSMB10, SNRPC, GADD45A, TFE3, COPS7A, CFAP298,
RPA2, GNG8, TCN2, RRP9, ADPRS, NDUFB8, ADISSP, GBA1, CETN4P, TXNDC17, MAP3K8, DCTN3, SCNM1, PLIN3, NHLRC4, BAK1, PSMB8, PTGER3, CDC37, MRPS24, INPP1, LTV1, LPAR1, ALDOA, VPS29,
RBM42, HAUS7, UBL4A, TMEM70, NOD2, RNASEK, COL24A1, CSTF2, UQCC4, SLC25A5, PSMC3, UROS, AC112497.1, RHOC, SNAPIN, DMP1, CEP15, SEC61G, PSMB1, TBL1YP1, SLC10A3, ELK1, AAMP, RWDD4, ACTR10,
CCDC54, NOP2, CSNK2B, RFC2, IRF1, TXNDC12, PPFIA4, PRADC1, IKBKE, CFL1, ITGB1BP1, POLD2, PYURF, FAM163B, LDHB, RAB33A, EIF2B1, RNF181, BUD31, ARPC4, NDUFAF4, TIPE2, PSMA5, CDPF1, SNX11,
TIMMDC1, SMIM29, MYBBP1A, AC083899.3, MGARP, PFDN1, WDR18, NDUFB3, STRAP, APH1A, RP11-680E19.2, MSC, CHMP1A, RNH1, GNG5, MTCL1P1, PPP2CA, TBCB, JAGN1, TXN2, POMP, MC4R, SDHD, ADAP1, PSMA3,
ZSCAN5B, MRPS7, RNF7, PSPH, RP1-20I3.3, MRPL32, BACC1, MYD88, ARPC3, CT45A3, ATP8A2P1, CTAG2, MVP, HMSD, CDKN1A, ENTREP2, AK2, CT45A10, DUSP8P2, MRM2, SF3B4, TUBB4B, POLR2G, SP3P, TEX29,
CAMP, TCF24, CARD9, TPI1, SLC19A1, CT45A5, IL17RE, AMH, ATP6V1D, SNX6, PSMC1, PPIL1, FBXO6, RFX8, TUBG2, NUDC, VAMP5, BOLA3, C2orf76, TRAFD1, AC013403.13, DNAL4, LAGE3, ICAM1, TOE1,
SUMO3, PSMB6, NXT1, SHKBP1, RUMY1, SEC61B, C14orf119, UCP2, ELP6, ARPC3P5, MAD2L2, MRPL18, SF3B6, POP7, COPS3, TMEM187, MAPKAPK3, DUX4L27, TNFRSF8, RP11-120B7.1, NEDD8, SDF2, C12orf75, COMMD9, FES,
CKLF, ARF5, HSBP1, RP11-628J14.1, ABT1, RIOK3, HTRA2, SNX8, KLRC1, NDUFAF3, PES1P2, POLE3, TSSC4, NMI, ISOC1, PYM1, ATP5PO, PRELID1, DCUN1D5, PSMB9, MIF, CD63, SMIM3, MAGEB6, MRPL28,
PSMC2, BUD23, DDX49, BBLN, CHMP2A, PAK1, ATP6AP1, TIMM17B, RP11-122L4.2, NDUFA1, ATP5MC2, EPHB1, PDZD11, RP11-234B24.6, PPCDC, PSMB4, SLC16A3, TMED9, TNFRSF18, PSMD4, PSMA6, CHST1, NEURL2, TMEM115, CTNNBL1
